Organism: Homo sapiens
Source: GenCC gene-disease validity submissions

Genes (1):
- MAN1B1 (mannosidase alpha class 1B member 1): definitive (autosomal recessive, ClinGen) PMID:10409699 PMID:21763484; supportive (autosomal recessive, Orphanet) PMID:24348268

Disease: MAN1B1-congenital disorder of glycosylation
Identifier: MONDO:0018349
